# G/U mismatch-specific uracil-DNA glycosylase activity (GO:0043739)

Organism: Homo sapiens
Source: miEAA, GO Annotations indirect mature

microRNAs (16):
hsa-miR-3646 hsa-miR-29b-3p hsa-miR-215-5p hsa-miR-125b-5p hsa-miR-4422 hsa-miR-4693-3p hsa-miR-125a-5p hsa-miR-3671 hsa-miR-4712-3p hsa-miR-1252-3p hsa-miR-493-5p hsa-miR-29c-3p hsa-miR-192-5p hsa-miR-26a-5p hsa-miR-6835-3p hsa-miR-29a-3p
